# Intestinal Diseases

Organism: Homo sapiens
Source: DisGeNET, curated associations
Class: Disease or Syndrome

Associated genes (8):
- SAMD9 (sterile alpha motif domain containing 9): score 0.32; CTD; 1 papers
- CTLA4 (cytotoxic T-lymphocyte associated protein 4): score 0.31; GENOMICS_ENGLAND; 1 papers
- DDIT3 (DNA damage inducible transcript 3): score 0.30; CTD; 1 papers
- MYO5B (myosin VB): score 0.30; CTD; 1 papers
- NOS2 (nitric oxide synthase 2): score 0.30; CTD; 1 papers
- PPIF (peptidylprolyl isomerase F): score 0.30; CTD; 1 papers
- CDCA7 (cell division cycle associated 7): score 0.30; GENOMICS_ENGLAND; 1 papers
- SGO1 (shugoshin 1): score 0.30; CTD; 1 papers

UMLS: C0021831
